Organism: Mus musculus
Source: Mouse Genome Informatics, Mammalian Phenotype annotations of single-gene genotypes

Genes whose perturbation gives this phenotype (54):
- Adam10 (a disintegrin and metallopeptidase domain 10): Adam10<tm1Psa>/Adam10<tm1Psa> PMID:12354787
- Ankrd17 (ankyrin repeat domain 17): Ankrd17<tm1.1Yty>/Ankrd17<tm1.1Yty> PMID:19619540
- Aph1a (aph1 homolog A, gamma secretase subunit): Aph1a<tm1Pcw>/Aph1a<tm1Pcw> PMID:15634781; Aph1a<tm1.1Bdes>/Aph1a<tm1.1Bdes> PMID:15665098
- Ccdc160 (coiled-coil domain containing 160): Ccdc160<Gt(179B2)Cmhd>/Y
- Cdh2 (cadherin 2): Cdh2<tm1Hyn>/Cdh2<tm1Hyn> PMID:9015265
- Cdh5 (cadherin 5): Cdh5<tm1Hub>/Cdh5<tm1Hub> PMID:10207135
- Cflar (CASP8 and FADD-like apoptosis regulator): Cflar<tm1Mak>/Cflar<tm1Mak> PMID:10894163
- Ctbp2 (C-terminal binding protein 2): Ctbp2<Gt(ROSA61)Sor>/Ctbp2<Gt(ROSA61)Sor> PMID:12101226
- Cyp26a1 (cytochrome P450, family 26, subfamily a, polypeptide 1): Cyp26a1<tm1.1Ptk>/Cyp26a1<tm1.1Ptk> PMID:11157778
- Disp1 (dispatched RND transporter family member 1): Disp1<tm1Pab>/Disp1<tm1Pab> PMID:12372301; Disp1<tm1Ptch>/Disp1<tm1Ptch> PMID:12421714
- Efnb2 (ephrin B2): Efnb2<tm3.1Kln>/Efnb2<tm3.1Kln> PMID:11163240
- Elp1 (elongator complex protein 1): Elp1<tm1Id>/Elp1<tm1Id> PMID:22046433; Elp1<tm1.1Id>/Elp1<tm1.1Id> PMID:22046433
- F2 (coagulation factor II): F2<tm1Sjd>/F2<tm1Sjd> PMID:9636195
- F2r (coagulation factor II thrombin receptor): F2r<tm1Ajc>/F2r<tm1Ajc> PMID:11533492
- F3 (coagulation factor III, tissue factor): F3<tm1Jld>/F3<tm1Jld> PMID:8692802
- Fn1 (fibronectin 1): Fn1<tm4Hyn>/Fn1<tm4Hyn> PMID:17706958
- Foxo1 (forkhead box O1): Foxo1<tm1Whb>/Foxo1<tm1Whb> PMID:14978268
- Gtf2i (general transcription factor II I): Gtf2i<Gt(XE029)Byg>/Gtf2i<Gt(XE029)Byg> PMID:19109438
- Gtf2ird1 (general transcription factor II I repeat domain-containing 1): Gtf2ird1<Gt(XE465)Byg>/Gtf2ird1<Gt(XE465)Byg> PMID:19109438
- Hand2 (heart and neural crest derivatives expressed 2): Hand2<tm1.2Zllr>/Hand2<tm1.2Zllr> PMID:20386744
- Ift88 (intraflagellar transport 88): Ift88<tm1Rpw>/Ift88<tm1Rpw> PMID:10804177; Ift88<tm1Rpw>/Ift88<tm1.1Bky> PMID:17166921
- Jag1 (jagged 1): Jag1<tm2.1Grid>/Jag1<tm2.1Grid> PMID:16410827
- Jarid2 (jumonji and AT-rich interaction domain containing 2): Jarid2<jumonji>/Jarid2<jumonji> PMID:9376320
- Kif3a (kinesin family member 3A): Kif3a<tm1Noh>/Kif3a<tm1Noh> PMID:10330409
- Kif3b (kinesin family member 3B): Kif3b<tm1Noh>/Kif3b<tm1Noh> PMID:9865700
- Lmo2 (LIM domain only 2): Lmo2<tm1Thr>/Lmo2<tm1Thr> PMID:8033210
- Map2k5 (mitogen-activated protein kinase kinase 5): Map2k5<tm1Ctr>/Map2k5<tm1Ctr> PMID:15601854
- Mapk7 (mitogen-activated protein kinase 7): Mapk7<tm1Wnt>/Mapk7<tm1Wnt> PMID:12221099
- Mecom (MDS1 and EVI1 complex locus): Mecom<Jbo>/Mecom<Jbo> PMID:17029558
- Mib1 (MIB E3 ubiquitin protein ligase 1): Mib1<tm1Kong>/Mib1<tm1Kong> PMID:16000382
- Myc (Myc proto-oncogene, bHLH transcription factor): Myc<tm1Brd>/Myc<tm1Brd> PMID:8458579
- Ncstn (nicastrin): Ncstn<tm1Pcw>/Ncstn<tm1Pcw> PMID:12716934
- Nf1 (neurofibromin 1): Nf1<tm1Tyj>/Nf1<tm1Tyj> PMID:7920653
- Notch1 (notch 1): Notch1<tm1Con>/Notch1<tm1Con> PMID:10879540; Notch1<tm1Rko>/Notch1<tm1Rko> PMID:10879540
- Nr6a1 (nuclear receptor subfamily 6, group A, member 1): Nr6a1<tm2Coo>/Nr6a1<tm2Coo> PMID:12381721; Nr6a1<tm1Coo>/Nr6a1<tm1Coo> PMID:11134352
- Paxip1 (PAX interacting (with transcription-activation domain) protein 1): Paxip1<L5Jcs4>/Paxip1<L5Jcs4> PMID:18710940
- Pip5k1c (phosphatidylinositol-4-phosphate 5-kinase, type 1 gamma): Pip5k1c<Gt(XD096)Byg>/Pip5k1c<Gt(XD096)Byg> PMID:17609388
- Pofut1 (protein O-fucosyltransferase 1): Pofut1<tm1Pst>/Pofut1<tm1Pst> PMID:12697902
- Ppp1r35 (protein phosphatase 1, regulatory subunit 35): Ppp1r35<tm1.1(KOMP)Vlcg>/Ppp1r35<tm1.1(KOMP)Vlcg>
- Ppp3r1 (protein phosphatase 3, regulatory subunit B, alpha isoform (calcineurin B, type I)): Ppp3r1<tm1Grc>/Ppp3r1<tm1Grc> PMID:11439183; Ppp3r1<tm2.1Grc>/Ppp3r1<tm2.1Grc> PMID:15030770
- Ptprj (protein tyrosine phosphatase receptor type J): Ptprj<tm1Taka>/Ptprj<tm1Taka> PMID:12588999
- Raf1 (Raf1 proto-oncogene, serine/threonine kinase): Raf1<tm1Zim>/Raf1<tm1Zim> PMID:9767153
- Rasa1 (RAS p21 protein activator 1): Rasa1<tm2.1Pdk>/Rasa1<tm2.1Pdk> PMID:25283357
- Slc8a1 (solute carrier family 8 (sodium/calcium exchanger), member 1): Slc8a1<tm1Hssh>/Slc8a1<tm1Hssh> PMID:11211878; Slc8a1<tm1Hssh>/Slc8a1<tm1Hssh> PMID:12754417
- Smad1 (SMAD family member 1): Smad1<tm1Rob>/Smad1<tm1Rob> PMID:11566864
- Smn1 (survival motor neuron 1): Smn1<tm2Cdid>/Smn1<tm2Cdid> PMID:21249120
- Smo (smoothened, frizzled class receptor): Smo<tm1.1Pab>/Smo<tm1.1Pab> PMID:12372301
- Sos1 (SOS Ras/Rac guanine nucleotide exchange factor 1): Sos1<tm1Dlb>/Sos1<tm1Dlb> PMID:9030684
- T (brachyury, T-box transcription factor T): T<Tg(MT2A-Myc)137Misu>/T<Tg(MT2A-Myc)137Misu> PMID:10723731; T<c>/T<c> PMID:5906493
- Tal1 (T cell acute lymphocytic leukemia 1): Tal1<tm1Sho>/Tal1<tm1Sho> PMID:7830794; Tal1<tm1Wehi>/Tal1<tm1Wehi> PMID:7624372; Tal1<tm2Wehi>/Tal1<tm2Wehi> PMID:10572089
- Tbx4 (T-box 4): Tbx4<tm1Pa>/Tbx4<tm1Pa> PMID:12736212; Tbx4<tm1.1Pa>/Tbx4<tm1.1Pa> PMID:12736212
- Tmod1 (tropomodulin 1): Tmod1<tm1Vmf>/Tmod1<tm1Vmf> PMID:14657235
- Ubp1 (upstream binding protein 1): Ubp1<tm1Jmc>/Ubp1<tm1Jmc> PMID:15282311
- Wnk1 (WNK lysine deficient protein kinase 1): Wnk1<Gt(OST38262)Lex>/Wnk1<Gt(OST38262)Lex> PMID:19644017

Phenotype: distended pericardium
an expansion in the volume of the sac-like structure contained by the outer parietal layer of the pericardium
Identifier: MP:0000292
Synonyms: distended pericardial sacs
Parent terms: is a abnormal pericardium morphology
